larval dorsal hair
Drosophila melanogaster, FlyBase phenotype annotations (phenotypic class, or the anatomical structure affected)

Hair on the dorsal surface of the larva on all segments except the prothorax, which is devoid of them. Members of this group are distributed in a well defined pattern. In the thoracic segments, three types of hairs are seen, organized in regions from anterior to posterior. In the abdominal segments, there are only two types, corresponding to the types seen in the anterior region of the thoracic segments. The polarity of the hairs is also different between the thoracic and abdominal segments.

Identifier: FBbt:00004980
Parent terms: is a trichome; part of embryonic/larval cuticle
Child terms with annotated genes: prothoracic dorsal trichome (2); mesothoracic dorsal trichome (1); metathoracic dorsal trichome (1); dorsal thick hair (3); dorsal fine hair (7)

Genes whose perturbation gives this phenotype (17):
- brk (brinker): brk<M68> PMID:10393112
- Delta (delta): Delta<BE32> (embryonic stage) PMID:3129333; Delta<BE30> (embryonic stage) PMID:3129333
- dpp (decapentaplegic): dpp<hr27> (embryonic stage) PMID:1618145; dpp<hr4> (embryonic stage) PMID:1618145; dpp<hr92> (embryonic stage) PMID:1618145
- ea (easter): ea<D3> (maternal effect) PMID:12421704; ea<D10> (maternal effect) PMID:12421704
- fu (fused): fu<41> PMID:10457013
- gt (giant): gt<Q292> (ectopic) PMID:18493063; gt<X11> (ectopic) PMID:18493063
- H (Hairless): H<1> PMID:9295137
- puc (puckered): puc<A251.1F3> PMID:10903184
- Raf (Raf oncogene): Raf<926> (ectopic, embryonic stage) PMID:35538124
- raw (raw): raw<1> PMID:10502112
- rib (ribbon): rib<1> PMID:10502112
- Sac1 (Sac1 phosphatase): Sac1<L2F> PMID:14588244
- Ser (Serrate): Ser<rev5-5> PMID:2125287
- sgg (shaggy): sgg<M1-1> PMID:10903184
- sha (shavenoid): sha<1>
- Src42A (Src oncogene at 42A): Src42A<myri> PMID:16831834
- wg (wingless): wg<l-8> PMID:10903184

Further genes annotated to more specific terms (8):
- Apc2 (Adenomatous polyposis coli 2)
- ck (crinkled)
- exd (extradenticle)
- f (forked)
- hh (hedgehog)
- lin (lines)
- ovo (ovo)
- ptc (patched)
